MAGEB10 (Homo sapiens): relations recorded in curated interaction databases

MAGEB10 interacts with ARHGAP12 (BioGRID) [PMID 33961781]; BRIX1 (IntAct/BioGRID) [PMID 28514442, 33961781]; BTBD1 (BioGRID) [PMID 33961781]; C1QBP (IntAct/BioGRID) [PMID 28514442, 33961781]; C8orf33 (IntAct/BioGRID) [PMID 28514442, 33961781]; CDKN2AIP (IntAct/BioGRID) [PMID 28514442]; CEBPZ (IntAct/BioGRID) [PMID 28514442, 33961781]; CENPV (IntAct/BioGRID) [PMID 28514442]; DDX31 (IntAct/BioGRID) [PMID 28514442, 33961781]; DDX56 (IntAct/BioGRID) [PMID 28514442]; EPHA2 (BioGRID) [PMID 33961781]; FARSB (IntAct/BioGRID) [PMID 28514442]; GET3 (BioGRID) [PMID 33961781]; GOLGA2 (IntAct/BioGRID) [PMID 28514442, 33961781]; GTPBP10 (IntAct/BioGRID) [PMID 28514442, 33961781]; GTPBP4 (IntAct/BioGRID) [PMID 28514442, 33961781]; H2AC11 (IntAct/BioGRID) [PMID 28514442, 33961781]; H2AC13 (IntAct/BioGRID) [PMID 28514442, 33961781]; H2AC15 (IntAct/BioGRID) [PMID 28514442, 33961781]; H2AC16 (IntAct/BioGRID) [PMID 28514442, 33961781]; H2AC17 (IntAct/BioGRID) [PMID 28514442, 33961781]; H2AX (IntAct/BioGRID) [PMID 28514442, 33961781]; KLHL8 (BioGRID) [PMID 33961781]; LLPH (IntAct/BioGRID) [PMID 28514442, 33961781]; LYAR (IntAct/BioGRID) [PMID 28514442, 33961781].
MAGEB10 interacts with MAGEA10 (IntAct/BioGRID) [PMID 28514442, 33961781]; MAGEB18 (BioGRID) [PMID 33961781]; MAGEB4 (IntAct/BioGRID) [PMID 28514442, 33961781]; MAGEC2 (IntAct/BioGRID) [PMID 28514442, 33961781]; MRTO4 (IntAct/BioGRID) [PMID 28514442, 33961781]; MYBBP1A (IntAct/BioGRID) [PMID 28514442]; MYC (IntAct) [PMID 21150319]; NOC2L (IntAct/BioGRID) [PMID 28514442, 33961781]; NOC3L (IntAct/BioGRID) [PMID 28514442, 33961781]; NOP2 (IntAct/BioGRID) [PMID 28514442]; NSMCE1 (IntAct/BioGRID) [PMID 28514442, 33961781]; NUDT9 (BioGRID) [PMID 33961781]; NVL (BioGRID) [PMID 33961781]; PRKRA (IntAct/BioGRID) [PMID 28514442, 33961781]; PUM3 (IntAct/BioGRID) [PMID 28514442, 33961781]; RAB20 (BioGRID) [PMID 33961781]; REXO4 (BioGRID) [PMID 33961781]; RPF1 (IntAct/BioGRID) [PMID 28514442, 33961781]; RPL10A (IntAct/BioGRID) [PMID 28514442, 33961781]; RPL12 (BioGRID) [PMID 33961781]; RPL13 (IntAct/BioGRID) [PMID 28514442, 33961781]; RPL15 (IntAct/BioGRID) [PMID 28514442, 33961781]; RPL17 (IntAct/BioGRID) [PMID 28514442, 33961781]; RPL18A (IntAct/BioGRID) [PMID 28514442]; RPL26L1 (IntAct/BioGRID) [PMID 28514442, 33961781].
MAGEB10 interacts with RPL3 (IntAct/BioGRID) [PMID 28514442, 33961781]; RPL32 (IntAct/BioGRID) [PMID 28514442, 33961781]; RPL4 (IntAct/BioGRID) [PMID 28514442, 33961781]; RPL5 (IntAct/BioGRID) [PMID 28514442, 33961781]; RPL6 (IntAct/BioGRID) [PMID 28514442, 33961781]; RPL7 (IntAct/BioGRID) [PMID 28514442]; RPL7L1 (IntAct/BioGRID) [PMID 28514442]; RPLP0 (IntAct/BioGRID) [PMID 28514442, 33961781]; RPLP2 (IntAct/BioGRID) [PMID 28514442, 33961781]; RPS13 (IntAct/BioGRID) [PMID 28514442]; RRP1B (IntAct/BioGRID) [PMID 28514442, 33961781]; RSL24D1 (IntAct/BioGRID) [PMID 28514442, 33961781]; SDAD1 (IntAct/BioGRID) [PMID 28514442, 33961781]; SKA3 (BioGRID) [PMID 33961781]; SLC25A11 (BioGRID) [PMID 33961781]; SPTY2D1 (IntAct/BioGRID) [PMID 28514442, 33961781]; STAU1 (IntAct/BioGRID) [PMID 28514442, 33961781]; SUOX (IntAct/BioGRID) [PMID 32296183]; UBP1 (BioGRID) [PMID 33961781]; ZBTB48 (BioGRID) [PMID 33961781].